embryonic liver development (GO:1990402)
Homo sapiens, miEAA, GO Annotations indirect mature

microRNAs (23):
hsa-miR-17-5p, hsa-miR-663a, hsa-miR-590-5p, hsa-miR-185-5p, hsa-miR-633, hsa-miR-29b-1-5p, hsa-miR-93-5p, hsa-miR-211-5p, hsa-miR-675-5p, hsa-miR-29b-3p, hsa-miR-146a-5p, hsa-miR-130a-3p, hsa-miR-574-3p, hsa-miR-21-5p, hsa-miR-422a, hsa-miR-15b-5p, hsa-miR-122-5p, hsa-miR-744-5p, hsa-miR-19b-3p, hsa-miR-144-3p, hsa-miR-24-3p, hsa-miR-106a-5p, hsa-miR-324-3p
